Organism: Homo sapiens
Source: Enrichr library lncHUB lncRNA Co-Expression
Set type: genes whose expression correlates most with the named gene across public RNA-seq samples
Resource: https://amp.pharm.mssm.edu/lnchub/

Genes (100):
- ABHD18 (abhydrolase domain containing 18)
- ADGRE2 (adhesion G protein-coupled receptor E2)
- AGO3 (argonaute RISC catalytic component 3)
- AGO4 (argonaute RISC component 4)
- ANKAR (ankyrin and armadillo repeat containing)
- ANKRD36 (ankyrin repeat domain 36)
- ANKRD36B (ankyrin repeat domain 36B)
- ANKRD44 (ankyrin repeat domain 44)
- ARID1B (AT-rich interaction domain 1B)
- ARL17A (ARF like GTPase 17A)
- ARL17B (ARF like GTPase 17B)
- ARRDC5 (arrestin domain containing 5)
- ATAD2B (ATPase family AAA domain containing 2B)
- ATAD5 (ATPase family AAA domain containing 5)
- ATG16L2 (autophagy related 16 like 2)
- ATP8B4 (ATPase phospholipid transporting 8B4 (putative))
- ATXN3 (ataxin 3)
- BAZ2B (bromodomain adjacent to zinc finger domain 2B)
- BIN2 (bridging integrator 2)
- BTBD18 (BTB domain containing 18)
- C16orf54 (chromosome 16 open reading frame 54)
- CCDC200 (coiled-coil domain containing 200)
- CD160 (CD160 molecule)
- CD33 (CD33 molecule)
- CLEC12A (C-type lectin domain family 12 member A)
- CNTRL (centriolin)
- CSF3R (colony stimulating factor 3 receptor)
- DOCK2 (dedicator of cytokinesis 2)
- EBLN2 (endogenous Bornavirus like nucleoprotein 2)
- EVI2B (ecotropic viral integration site 2B)
- FAM186B (family with sequence similarity 186 member B)
- GAB3 (GRB2 associated binding protein 3)
- GAPT (GRB2 binding adaptor protein, transmembrane)
- GCNT7 (glucosaminyl (N-acetyl) transferase family member 7)
- GPR52 (G protein-coupled receptor 52)
- HACD4 (3-hydroxyacyl-CoA dehydratase 4)
- HELB (DNA helicase B)
- HELZ (helicase with zinc finger)
- HMBOX1 (homeobox containing 1)
- INO80D (INO80 complex subunit D)
- IRAK3 (interleukin 1 receptor associated kinase 3)
- ITGA4 (integrin subunit alpha 4)
- KANSL1 (KAT8 regulatory NSL complex subunit 1)
- KMT2A (lysine methyltransferase 2A)
- KMT2D (lysine methyltransferase 2D)
- LRRC37A (leucine rich repeat containing 37A)
- LRRC37A2 (leucine rich repeat containing 37 member A2)
- MACROH2A1 (macroH2A.1 histone)
- MDM4 (MDM4 regulator of p53)
- MIS18BP1 (MIS18 binding protein 1)
- MPHOSPH9 (M-phase phosphoprotein 9)
- NAIP (NLR family apoptosis inhibitory protein)
- NCKAP1L (NCK associated protein 1 like)
- NFE2 (nuclear factor, erythroid 2)
- NKTR (natural killer cell triggering receptor)
- NPIPB5 (nuclear pore complex interacting protein family member B5)
- NPIPB6 (nuclear pore complex interacting protein family member B6)
- NPIPB8 (nuclear pore complex interacting protein family member B8)
- NPIPB9 (nuclear pore complex interacting protein family member B9)
- NUTM2G (NUT family member 2G)
- OCLM
- PEAK3 (PEAK family member 3)
- PHIP (PHIP subunit of CUL4-Ring ligase complex)
- PIKFYVE (phosphoinositide kinase, FYVE-type zinc finger containing)
- POU5F2 (POU domain class 5, transcription factor 2)
- PRAM1 (PML-RARA regulated adaptor molecule 1)
- RASGRP4 (RAS guanyl releasing protein 4)
- RC3H1 (ring finger and CCCH-type domains 1)
- RGS18 (regulator of G protein signaling 18)
- RPA4 (replication protein A4)
- RSKR (ribosomal protein S6 kinase related)
- S100Z (S100 calcium binding protein Z)
- SHPRH (SNF2 histone linker PHD RING helicase)
- SIRPB2 (signal regulatory protein beta 2)
- SMG1 (SMG1 nonsense mediated mRNA decay associated PI3K related kinase)
- SPATA31G1 (SPATA31 subfamily G member 1)
- SPDYE1 (speedy/RINGO cell cycle regulator family member E1)
- SPDYE16 (speedy/RINGO cell cycle regulator family member E16)
- SPDYE2 (speedy/RINGO cell cycle regulator family member E2)
- SPDYE21 (speedy/RINGO cell cycle regulator family member E21)
- SPDYE2B (speedy/RINGO cell cycle regulator family member E2B)
- SPDYE5 (speedy/RINGO cell cycle regulator family member E5)
- SPDYE6 (speedy/RINGO cell cycle regulator family member E6)
- SPDYE8 (speedy/RINGO cell cycle regulator family member E8)
- SPDYE9 (speedy/RINGO cell cycle regulator family member E9)
- SPN (sialophorin)
- TAS2R43 (taste 2 receptor member 43)
- TAS2R46 (taste 2 receptor member 46)
- TET2 (tet methylcytosine dioxygenase 2)
- TMEM106A (transmembrane protein 106A)
- TMPPE (transmembrane protein with metallophosphoesterase domain)
- TNRC6B (trinucleotide repeat containing adaptor 6B)
- TSSK4 (testis specific serine kinase 4)
- USP15 (ubiquitin specific peptidase 15)
- WDFY2 (WD repeat and FYVE domain containing 2)
- ZMYM6 (zinc finger MYM-type containing 6)
- ZNF460 (zinc finger protein 460)
- ZNF66 (zinc finger protein 66)
- ZNF808 (zinc finger protein 808)
- ZNF852 (zinc finger protein 852)

Gene list: RC3H1-IT1
